Set: peripheral retinal degeneration
Species: Homo sapiens
Database: Harmonizome dataset DISEASES Text-mining Gene-Disease Association Evidence Scores
Set type: disease
Association: gene-disease associations from automated text-mining of biomedical literature
Measurement: association by text-mining

Genes (8):
DHDDS, ROM1, WIPF2, RPGR, TIMP3, CP, PRL, TF
